PMC2943975__F1
Homo sapiens, Harmonizome dataset PFOCR Pathway Figure Associations 2024

TOR signaling never gets old: Aging, longevity and TORC1 activity (Pathway Figure Optical Character Recognition, )

Study: PMC2943975
Link: https://pfocr.wikipathways.org/figures/PMC2943975__F1.html
Set type: pathway
Association: protein-pathway associations extracted from figures in published literature
Measurement: association by literature curation

Genes (14):
- ARNT (aryl hydrocarbon receptor nuclear translocator)
- EEF2 (eukaryotic translation elongation factor 2)
- EEF2K (eukaryotic elongation factor 2 kinase)
- EIF4B (eukaryotic translation initiation factor 4B)
- EIF4E (eukaryotic translation initiation factor 4E)
- HIF1A (hypoxia inducible factor 1 subunit alpha)
- MLST8 (MTOR associated protein MLST8)
- MTOR (mechanistic target of rapamycin kinase)
- PDCD4 (programmed cell death 4)
- RHEB (Ras homolog, mTORC1 binding)
- STRADA (STE20 related adaptor alpha)
- TSC1 (TSC complex subunit 1)
- TSC2 (TSC complex subunit 2)
- VHL (von Hippel-Lindau tumor suppressor)
